# MP_DECREASED_INTERFERON_BETA_SECRETION

Organism: Mus musculus
Source: MSigDB 2026.2.Mm, Mammalian Phenotype Ontology

reduction in the production or release of one of the type I interferons produced by fibroblasts in response to stimulation by live or inactivated virus or by double-stranded RNA with antiviral, antiproliferative, and immunomodulating activity

Members (33):
- Arhgef2 (Rho/Rac guanine nucleotide exchange factor 2)
- Cc2d1a (coiled-coil and C2 domain containing 1A)
- Cd200r1 (CD200 receptor 1)
- Dhx58 (DExH-box helicase 58)
- Hcfc2 (host cell factor C2)
- Ifi204 (interferon activated gene 204)
- Ifi207 (interferon activated gene 207)
- Ifih1 (interferon induced with helicase C domain 1)
- Ifnar1 (interferon (alpha and beta) receptor 1)
- Ifnar2 (interferon (alpha and beta) receptor 2)
- Irak4 (interleukin-1 receptor-associated kinase 4)
- Irf1 (interferon regulatory factor 1)
- Irf7 (interferon regulatory factor 7)
- Lrrc8e (leucine rich repeat containing 8 family, member E)
- Map3k8 (mitogen-activated protein kinase kinase kinase 8)
- Mavs (mitochondrial antiviral signaling protein)
- Mex3c (mex3 RNA binding family member C)
- Msr1 (macrophage scavenger receptor 1)
- Nlrc5 (NLR family, CARD domain containing 5)
- Peli1 (pellino 1)
- Rsad2 (radical S-adenosyl methionine domain containing 2)
- Slc15a4 (solute carrier family 15, member 4)
- Tbk1 (TANK-binding kinase 1)
- Ticam1 (TIR domain containing adaptor molecule 1)
- Tlr3 (toll-like receptor 3)
- Tlr4 (toll-like receptor 4)
- Tlr9 (toll-like receptor 9)
- Tradd (TNFRSF1A-associated via death domain)
- Tril (TLR4 interactor with leucine-rich repeats)
- Trim14 (tripartite motif-containing 14)
- Trim65 (tripartite motif-containing 65)
- Usp20 (ubiquitin specific peptidase 20)
- Znfx1 (zinc finger, NFX1-type containing 1)

Exact source: MP:0008565
